Organism: Homo sapiens
Source: miEAA, NPInter mature

microRNAs (23):
- hsa-miR-1197
- hsa-miR-516b-3p
- hsa-miR-4264
- hsa-miR-1224-3p
- hsa-miR-4329
- hsa-miR-620
- hsa-miR-146a-3p
- hsa-miR-4251
- hsa-miR-520h
- hsa-miR-513c-5p
- hsa-miR-1270
- hsa-miR-4303
- hsa-miR-622
- hsa-miR-942-5p
- hsa-miR-9-3p
- hsa-miR-218-2-3p
- hsa-miR-659-3p
- hsa-miR-183-3p
- hsa-miR-4324
- hsa-miR-146b-3p
- hsa-miR-520g-3p
- hsa-miR-516a-3p
- hsa-miR-202-3p

microRNA set: TRIT1
